Organism: Homo sapiens
Source: Enrichr library OMIM Expanded
Set type: genes associated with a disease
Resource: http://www.omim.org/downloads

Genes (90):
AIP PTPRK ARHGEF4 ZEB1 CCND1 DRD1 EP300 PPARA CEBPA CXCR2 THRA DCN HNF1A EGFR AKAP13 CREBBP HSP90AA1 GNAS DRD2 KRT3 STAT3 AXIN2 GTF2B SMAD1 PTK2
ARNT HNF1B APC PRKACA CDX2 NCOR2 GNAQ POU2F1 GNAI2 KPNA2 TFAP2A CSNK2A2 MEN1 PTGIR LHCGR HDAC2 TSHR FOS NR2F1 ADCY5 LHB OPRD1 HNF4A PAX6 CREB1
IGF1R PIK3R1 UBIAD1 RELA TGFBI PLAG1 SLC4A11 ADORA2A HMGA2 CTBP1 ADRB2 IQGAP1 NHERF1 VSX1 VIPR1 RGS18 FUS AHR CTNNB1 ADCY2 COL8A2 ADCY1 KRT12 PPP2CA PTPRU
GIPC1 JAK1 TSHB CGA CSNK2A1 CRHR1 CAV3 BUB1 NFKB1 CHST6 CAV1 TACSTD2 PTPN13 JAK2 CDK1

Gene set: corneal dystrophy
